Microcephaly with Spastic Quadriplegia
Homo sapiens, Rat Genome Database disease ontology annotations

Identifier: DOID:9006012
Synonyms: Recessive microcephaly with spastic quadriplegia
Parent terms: is a microcephaly; is a quadriplegia
Evidence codes: IAGP association of genotype and phenotype

Genes annotated directly (1):
- PCDH12 (protocadherin 12): IAGP from ClinVar PMID:25741868
